# tumor necrosis factor binding (GO:0043120)

Organism: Rattus norvegicus
Source: miEAA, GO Annotations indirect mature

microRNAs (1):
rno-miR-29a-3p
